Organism: Homo sapiens
Source: miEAA, NPInter precursor

microRNAs (2):
hsa-mir-206, hsa-mir-411

microRNA set: NONHSAG027419
